# Proliferative tumor cell, Brain, Medulloblastoma

Organism: Mus musculus
Source: CellMarker 2.0
Tissue: Brain
Condition: Medulloblastoma

Marker genes (4):
- Mik67: experiment (PMID 35080986)
- Rpl37 (ribosomal protein L37): experiment (PMID 35080986)
- Barhl1 (BarH like homeobox 1): experiment (PMID 35080986)
- Slc1a2 (solute carrier family 1 (glial high affinity glutamate transporter), member 2): experiment (PMID 35080986)

Papers: Enhancing CDK4/6 inhibitor therapy for medulloblastoma using nanoparticle delivery and scRNA-seq-guided combination with sapanisertib. Science advances 2022 (PMID 35080986)
